Organism: Homo sapiens
Source: Enrichr library BioPlex 2017
Set type: proteins that physically interact with the named protein or belong to its complex
Resource: http://bioplex.hms.harvard.edu/

Genes (10):
ARL15, CDKAL1, EDNRB, ENTPD4, POMK, PTGER3, RANBP6, SLC18A1, SPACA1, TEX264

Gene set: TYW1B
